Organism: Homo sapiens
Source: Harmonizome dataset GO Biological Process Annotations 2025
Set type: biological process
Association: gene-biological process associations from curated gene annotations
Measurement: association by literature curation

Genes (43):
- ABHD12 (abhydrolase domain containing 12, lysophospholipase)
- ABHD15 (abhydrolase domain containing 15)
- ACADL (acyl-CoA dehydrogenase long chain)
- ACBD5 (acyl-CoA binding domain containing 5)
- ACOT7 (acyl-CoA thioesterase 7)
- ACOT8 (acyl-CoA thioesterase 8)
- ACOX1 (acyl-CoA oxidase 1)
- ANGPTL3 (angiopoietin like 3)
- AOAH (acyloxyacyl hydrolase)
- APOA2 (apolipoprotein A2)
- APOA4 (apolipoprotein A4)
- CES1 (carboxylesterase 1)
- CYP1A2 (cytochrome P450 family 1 subfamily A member 2)
- CYP1B1 (cytochrome P450 family 1 subfamily B member 1)
- CYP3A4 (cytochrome P450 family 3 subfamily A member 4)
- ECI2 (enoyl-CoA delta isomerase 2)
- ENPP2 (ectonucleotide pyrophosphatase/phosphodiesterase 2)
- FA2H (fatty acid 2-hydroxylase)
- HSD11B1 (hydroxysteroid 11-beta dehydrogenase 1)
- HSD17B14 (hydroxysteroid 17-beta dehydrogenase 14)
- LIPE (lipase E, hormone sensitive type)
- LIPG (lipase G, endothelial type)
- LIPH (lipase H)
- LIPI (lipase I)
- LPIN1 (lipin 1)
- LPIN2 (lipin 2)
- LPIN3 (lipin 3)
- MGST2 (microsomal glutathione S-transferase 2)
- NUDT19 (nudix hydrolase 19)
- PLA1A (phospholipase A1 member A)
- PLA2G15 (phospholipase A2 group XV)
- PLA2G1B (phospholipase A2 group IB)
- PLAAT3 (phospholipase A and acyltransferase 3)
- PLBD1 (phospholipase B domain containing 1)
- PLBD2 (phospholipase B domain containing 2)
- PLD2 (phospholipase D2)
- PNLIPRP2 (pancreatic lipase related protein 2 (gene/pseudogene))
- PPARD (peroxisome proliferator activated receptor delta)
- PPT1 (palmitoyl-protein thioesterase 1)
- PRKCSH (PRKCSH beta subunit of glucosidase II)
- SIRT2 (sirtuin 2)
- SMPDL3B (sphingomyelin phosphodiesterase acid like 3B)
- STS (steroid sulfatase)

Set: lipid catabolic process
The chemical reactions and pathways resulting in the breakdown of lipids, compounds soluble in an organic solvent but not, or sparingly, in an aqueous solvent. (Gene Ontology, GO_0016042)
Link: http://amigo.geneontology.org/amigo/term/GO:0016042
